Relations of Homo sapiens EIF3C in curated interaction databases, through Pathway Commons

EIF3C interacts with AAGAB (IntAct/BioGRID/HPRD) [PMID 16169070]; ABCC1 (BioGRID) [PMID 22939629]; ACE2 (BioGRID) [PMID 36057605]; ACTB (IntAct) [PMID 15047060]; ACTN3 (BioGRID) [PMID 33961781]; ACTN4 (BioGRID) [PMID 35831314]; ADARB1 (BioGRID) [PMID 32433965]; AKAP1 (BioGRID) [PMID 33961781]; ALKBH4 (IntAct/BioGRID) [PMID 23145062]; ANGEL1 (BioGRID) [PMID 24981860]; ANXA1 (IntAct) [PMID 15047060]; ANXA2 (IntAct) [PMID 15047060]; ANXA6 (IntAct) [PMID 15047060]; ARHGAP24 (BioGRID) [PMID 36168627]; ATG13 (BioGRID) [PMID 35271311]; ATG16L1 (BioGRID) [PMID 30196744]; ATP5F1A (IntAct) [PMID 15047060]; BMI1 (IntAct/BioGRID) [PMID 34316702]; BRD4 (BioGRID) [PMID 31239290]; BTG3 (IntAct) [PMID 35914814]; CALM1 (BioGRID) [PMID 15840729]; CALM2 (BioGRID) [PMID 15840729]; CALM3 (BioGRID) [PMID 15840729]; CAPZB (BioGRID) [PMID 35271311]; CCDC8 (BioGRID) [PMID 24711643].
EIF3C interacts with CCNF (BioGRID) [PMID 36114006]; CD4 (IntAct/BioGRID) [PMID 15047060]; CD74 (IntAct/BioGRID) [PMID 30833792]; CD81 (BioGRID) [PMID 23463506]; CDC27 (BioGRID) [PMID 35831314]; CDK11A (BioGRID) [PMID 36736316]; CDK11B (BioGRID) [PMID 36736316]; CDK2 (BioGRID) [PMID 21319273]; CFTR (IntAct) [PMID 36012204]; CHAF1A (BioGRID) [PMID 21209461]; CHD3 (BioGRID) [PMID 28977666]; CHD4 (BioGRID) [PMID 28977666]; CIC (BioGRID) [PMID 29844126]; COPG1 (BioGRID) [PMID 35831314]; CPT1A (BioGRID) [PMID 22939629]; CSNK2A1 (IntAct/BioGRID) [PMID 25852190, 35271311, 36736316]; CSNK2A2 (BioGRID) [PMID 35271311, 36736316]; CSNK2A3 (BioGRID) [PMID 36736316]; CSNK2B (BioGRID) [PMID 35271311]; CUL3 (BioGRID) [PMID 21145461]; CYLD (BioGRID) [PMID 27591049]; DDX39A (BioGRID) [PMID 32393512]; DDX3X (IntAct/BioGRID) [PMID 15047060, 18628297, 22323517, 35831314]; DDX5 (IntAct) [PMID 15047060]; DDX60 (IntAct/BioGRID) [PMID 30833792].
EIF3C interacts with DHRS2 (IntAct/HPRD) [PMID 15047060, 16286006]; DLD (IntAct/BioGRID) [PMID 29128334]; DNAJC2 (BioGRID) [PMID 35271311]; DOT1L (BioGRID) [PMID 35850772]; DRG1 (BioGRID) [PMID 35271311]; DSCAM (IntAct) [PMID 35914814]; DUSP28 (BioGRID) [PMID 28675297]; DUSP4 (IntAct/BioGRID) [PMID 27880917]; E2F1 (BIND) [PMID 12629508]; EEF1B2 (IntAct) [PMID 15047060]; EFTUD2 (BioGRID) [PMID 28515276]; EIF1 (IntAct/DIP/BioGRID) [PMID 23623729, 29987188]; EIF1AX (IntAct/DIP/HPRD) [PMID 12514125, 23623729]; EIF2B3 (BioGRID) [PMID 22863883, 26344197]; EIF2S1 (HPRD) [PMID 18423202]; EIF2S2 (HPRD) [PMID 18423202]; EIF2S3 (BioGRID) [PMID 35271311]; EIF3A (IntAct/DIP/BioGRID/HPRD) [PMID 9822659, 14519125, 15946946, 18423202, 18599441, 22863883 and 6 more]; EIF3B (IntAct/DIP/BioGRID/HPRD) [PMID 9822659, 14519125, 15047060, 15946946, 16286006, 18423202 and 9 more]; EIF3CL (BioGRID) [PMID 33961781]; EIF3D (IntAct/DIP/BioGRID/HPRD) [PMID 9822659, 14519125, 15047060, 18599441, 22190034, 22863883 and 6 more]; EIF3E (IntAct/DIP/BioGRID/HPRD) [PMID 9822659, 10504338, 14519125, 15047060, 17403899, 18599441 and 9 more]; EIF3F (IntAct/DIP/BioGRID/HPRD) [PMID 9822659, 14519125, 18599441, 19615732, 22939629, 23623729 and 8 more]; EIF3G (IntAct/DIP/BioGRID/HPRD) [PMID 9822659, 14519125, 16189514, 18599441, 22939629, 24396066 and 7 more]; EIF3H (IntAct/DIP/BioGRID/HPRD) [PMID 9822659, 14519125, 18599441, 19615732, 22863883, 22939629 and 8 more].
EIF3C interacts with EIF3I (IntAct/DIP/BioGRID/HPRD) [PMID 9822659, 14519125, 15047060, 18599441, 22939629, 24981860 and 6 more]; EIF3J (IntAct/DIP/BioGRID/HPRD) [PMID 9822659, 14519125, 15946946, 18599441, 23623729, 35831314]; EIF3K (IntAct/DIP/BioGRID/HPRD) [PMID 14519125, 15047060, 18599441, 22863883, 22939629, 23623729 and 4 more]; EIF3L (IntAct/DIP/BioGRID) [PMID 18599441, 22863883, 22939629, 23623729, 24981860, 26344197 and 3 more]; EIF3M (IntAct/DIP/BioGRID) [PMID 15047060, 17403899, 18599441, 22939629, 23623729, 24981860 and 5 more]; EIF4A1 (IntAct/BioGRID) [PMID 28514442, 29395067, 33961781]; EIF4A2 (IntAct/BioGRID) [PMID 15047060, 24981860, 29395067]; EIF4B (BioGRID) [PMID 29228324]; EIF4E (IntAct/BioGRID) [PMID 24981860]; EIF4EBP1 (BioGRID) [PMID 24981860]; EIF4EBP2 (BioGRID) [PMID 24981860]; EIF4ENIF1 (BioGRID) [PMID 24981860]; EIF4G1 (BioGRID) [PMID 17322308, 24248602, 24981860]; EIF4G3 (BioGRID) [PMID 24981860]; EIF5 (BioGRID) [PMID 35271311]; EIF5B (BioGRID) [PMID 22939629]; EIF6 (BioGRID) [PMID 15946946]; EMC9 (BioGRID) [PMID 35271311]; ENO1 (IntAct) [PMID 15047060]; ENY2 (BioGRID) [PMID 35271311]; EP300 (BioGRID) [PMID 33742100]; ERCC6 (BioGRID) [PMID 31722399]; ESR1 (IntAct/BioGRID) [PMID 31527615]; EZH2 (BioGRID) [PMID 36517590]; FARSB (IntAct) [PMID 15047060].
EIF3C interacts with G3BP1 (IntAct/BioGRID) [PMID 22863883, 34901782]; G3BP2 (BioGRID) [PMID 35271311]; GADD45GIP1 (BioGRID) [PMID 22939629]; GAN (BioGRID) [PMID 26460568]; GAPDH (IntAct) [PMID 15047060]; GNAI2 (IntAct) [PMID 15047060]; GPBP1 (IntAct/BioGRID) [PMID 28514442]; GPBP1L1 (IntAct/BioGRID) [PMID 28514442]; GRWD1 (BioGRID) [PMID 29991511]; GSK3B (BioGRID) [PMID 30711629]; GSPT1 (BioGRID) [PMID 35271311]; H2BC10 (IntAct) [PMID 15047060]; H2BC4 (IntAct) [PMID 15047060]; H2BC6 (IntAct) [PMID 15047060]; H2BC7 (IntAct) [PMID 15047060]; H2BC8 (IntAct) [PMID 15047060]; HDAC1 (BioGRID) [PMID 35831314]; HDAC5 (BioGRID) [PMID 21081666]; HERC2 (IntAct/BioGRID) [PMID 25476789, 29426014, 30279242, 33961781]; HEXIM1 (BioGRID) [PMID 29845934]; HMOX2 (IntAct/BioGRID) [PMID 21900206]; HNRNPA1 (IntAct) [PMID 15047060]; HNRNPA2B1 (IntAct) [PMID 15047060]; HNRNPD (IntAct) [PMID 15047060]; HNRNPH1 (IntAct) [PMID 15047060].
EIF3C interacts with HNRNPU (BioGRID) [PMID 22863883]; HSP90AA1 (IntAct) [PMID 15047060]; HSP90AB1 (IntAct) [PMID 15047060]; HSP90B1 (BioGRID) [PMID 35831314]; HSPA1A (BioGRID) [PMID 32687490]; HSPA1B (BioGRID) [PMID 32687490]; HSPA7 (BioGRID) [PMID 32687490]; HSPA8 (IntAct) [PMID 15047060]; HSPD1 (IntAct) [PMID 15047060]; ICAM1 (BioGRID) [PMID 23463506]; IFI16 (IntAct/BioGRID) [PMID 25665578, 31665637]; IGSF8 (BioGRID) [PMID 23463506]; JUN (IntAct) [PMID 25609649]; KDF1 (BioGRID) [PMID 32239614]; KLF16 (IntAct/BioGRID) [PMID 35140242]; KLF8 (IntAct/BioGRID) [PMID 35140242]; KPNB1 (IntAct) [PMID 15047060]; LARP1 (BioGRID) [PMID 22863883]; LARP7 (BioGRID) [PMID 29845934]; LCK (IntAct) [PMID 15047060]; LGALS9 (BioGRID) [PMID 31995728]; LRPPRC (IntAct) [PMID 15047060]; LRRC59 (BioGRID) [PMID 32788342]; MAB21L2 (IntAct/BioGRID) [PMID 30833792]; MAP1B (BioGRID) [PMID 35777956].
EIF3C interacts with MAP2 (BioGRID) [PMID 22863883]; MAP4 (BioGRID) [PMID 35271311]; MAPK6 (IntAct/BioGRID) [PMID 21900206, 29426014]; MAPT (IntAct) [PMID 35063084]; MATR3 (BioGRID) [PMID 29511296]; MCM2 (BioGRID) [PMID 25963833]; MECOM (BioGRID) [PMID 30462309]; MEN1 (BioGRID) [PMID 35850772]; MEPCE (BioGRID) [PMID 29845934]; METAP2 (BioGRID) [PMID 35271311]; METTL14 (BioGRID) [PMID 36597993]; MKI67 (IntAct/BioGRID) [PMID 26949251]; MME (IntAct) [PMID 15047060]; MRPL15 (BioGRID) [PMID 22939629]; MRPL2 (BioGRID) [PMID 22939629]; MRPS35 (BioGRID) [PMID 22939629]; MST1R (IntAct/BioGRID) [PMID 35384245]; MTOR (BioGRID) [PMID 16286006]; MYC (BioGRID) [PMID 36424410]; MYH9 (BioGRID) [PMID 22939629]; MYL12A (IntAct) [PMID 15047060]; MYL6 (IntAct) [PMID 15047060]; NAA40 (BioGRID) [PMID 33916271]; NAP1L1 (BioGRID) [PMID 22939629]; NAP1L4 (BioGRID) [PMID 22939629].
EIF3C interacts with NCAPH (BioGRID) [PMID 35271311]; NCL (IntAct/BioGRID) [PMID 15047060, 22939629]; NDUFA4L2 (IntAct/HPRD) [PMID 16169070]; NELFB (BioGRID) [PMID 22863883]; NEURL4 (IntAct/BioGRID) [PMID 29426014, 33961781]; NF2 (IntAct) [PMID 11779178]; NPM1 (IntAct/BioGRID) [PMID 15047060, 26496610, 35271311, 35831314]; NTRK1 (BioGRID) [PMID 25921289]; NUDCD2 (BioGRID) [PMID 32665550]; NUPR1 (BioGRID) [PMID 32780723]; OCRL (BioGRID) [PMID 33961781, 35271311]; PAM16 (BioGRID) [PMID 22939629]; PARP1 (BioGRID) [PMID 35013556]; PCBP1 (BioGRID) [PMID 35102251]; PDHX (BioGRID) [PMID 22939629]; PDZD8 (BioGRID) [PMID 35271311]; PFDN1 (IntAct/BioGRID) [PMID 21900206]; PHB1 (IntAct) [PMID 15047060]; PIH1D1 (BioGRID) [PMID 28515276]; PINK1 (BioGRID) [PMID 31300519]; PLEKHF2 (IntAct/BioGRID) [PMID 32296183]; PML (BioGRID) [PMID 34795231]; PPM1G (BioGRID) [PMID 35831314]; PRDM16 (BioGRID) [PMID 30462309]; PRKN (BioGRID) [PMID 35509820].
EIF3C interacts with PRMT1 (BioGRID) [PMID 34728620]; PRRC2B (BioGRID) [PMID 33961781]; PSMD12 (IntAct/BioGRID) [PMID 28514442, 33961781]; PSPC1 (BioGRID) [PMID 35271311]; PTTG1IP (BioGRID) [PMID 35831314]; RAB5A (IntAct/BioGRID) [PMID 31980649]; RAB7A (BioGRID) [PMID 34432599]; RACK1 (IntAct/BioGRID) [PMID 15047060, 35271311]; RAD21 (BioGRID) [PMID 22145905]; RAF1 (IntAct) [PMID 37045861]; RAN (IntAct) [PMID 15047060]; RARA (BioGRID) [PMID 26496610, 35271311, 35831314]; RBM39 (BioGRID) [PMID 28302793]; RBM42 (BioGRID) [PMID 35271311]; RBM8A (BioGRID) [PMID 35271311]; RECQL4 (BioGRID) [PMID 29229926]; RPL10 (IntAct/BioGRID) [PMID 26496610]; RPL11 (IntAct) [PMID 15047060]; RPL18 (IntAct) [PMID 15047060]; RPL22 (IntAct) [PMID 15047060]; RPL5 (BioGRID) [PMID 35271311]; RPL7 (IntAct/BioGRID) [PMID 15047060, 26344197]; RPL7A (IntAct) [PMID 15047060]; RPL8 (BioGRID) [PMID 22939629]; RPLP0 (IntAct) [PMID 15047060].
EIF3C interacts with RPLP1 (IntAct) [PMID 15047060]; RPS10 (IntAct) [PMID 15047060]; RPS11 (BioGRID) [PMID 35271311]; RPS12 (IntAct) [PMID 15047060]; RPS13 (IntAct) [PMID 15047060]; RPS16 (BioGRID) [PMID 35271311]; RPS18 (IntAct) [PMID 15047060]; RPS19 (IntAct) [PMID 15047060]; RPS20 (BioGRID) [PMID 34079125]; RPS24 (IntAct/BioGRID) [PMID 15047060, 22939629]; RPS3A (IntAct/BioGRID) [PMID 15047060, 22939629]; RPS4X (IntAct/BioGRID) [PMID 15047060, 22939629]; RPS6KA2 (BioGRID) [PMID 36736316]; RPS6KA3 (IntAct/BioGRID) [PMID 21900206]; RPS6KB1 (BioGRID) [PMID 16286006]; RPS7 (IntAct) [PMID 15047060]; RPS8 (IntAct) [PMID 15047060]; RPS9 (IntAct) [PMID 15047060]; RPSA (IntAct) [PMID 15047060]; RPTOR (BioGRID) [PMID 16286006]; RSF1 (BioGRID) [PMID 35831314]; RSPH9 (IntAct/BioGRID) [PMID 26186194, 28514442]; SART3 (BioGRID) [PMID 35831314]; SEC61B (BioGRID) [PMID 35271311]; SEM1 (BioGRID) [PMID 24515614].
EIF3C interacts with SF1 (IntAct) [PMID 26420826]; SFN (BioGRID) [PMID 17361185]; SLFN11 (BioGRID) [PMID 33863777]; SMAD9 (BIND/IntAct/BioGRID/HPRD) [PMID 15231748]; SNIP1 (BIND/IntAct/HPRD) [PMID 15231748]; SPDL1 (BioGRID) [PMID 30258100]; SRP19 (BioGRID) [PMID 35271311]; SRP68 (BioGRID) [PMID 35271311]; SRP72 (BioGRID) [PMID 35271311]; SRP9 (BioGRID) [PMID 35271311]; SRSF1 (IntAct) [PMID 19116412]; SSRP1 (IntAct) [PMID 15047060]; STAU1 (BioGRID) [PMID 30948266]; STIP1 (BioGRID) [PMID 33239621]; TACC3 (BioGRID) [PMID 30217970]; TADA2A (BioGRID) [PMID 20508642]; TAGLN (IntAct) [PMID 32774160]; TARDBP (BioGRID) [PMID 20020773]; TIPARP (BioGRID) [PMID 35439318]; TMED10 (BioGRID) [PMID 22939629]; TNIP1 (IntAct/BioGRID) [PMID 30561431]; TNPO1 (IntAct) [PMID 15047060]; TP53 (BioGRID) [PMID 32807901]; TPT1 (IntAct) [PMID 27607350]; TRADD (IntAct/BioGRID) [PMID 30561431].
EIF3C interacts with TRAPPC2 (IntAct/BioGRID) [PMID 23414517]; TRAPPC2B (BioGRID) [PMID 23414517]; TRIM28 (BioGRID) [PMID 29955894]; TRIM67 (BioGRID) [PMID 36215168]; TUBA1A (IntAct) [PMID 15047060]; TUBB (IntAct) [PMID 15047060]; UBB (IntAct) [PMID 15047060]; UBE2A (BioGRID) [PMID 28031328]; UBE3A (IntAct/BioGRID) [PMID 22645313, 29426014]; UPF1 (HPRD) [PMID 18423202]; USP10 (BioGRID) [PMID 32382008]; USP11 (BioGRID) [PMID 36490346]; USP14 (BioGRID) [PMID 30425250]; USP20 (IntAct/BioGRID) [PMID 19615732]; USP3 (IntAct/BioGRID) [PMID 19615732]; VCAM1 (IntAct) [PMID 22623428]; VDAC1 (IntAct) [PMID 15047060]; VDAC2 (IntAct) [PMID 15047060]; VDAC3 (IntAct) [PMID 15047060]; VIM (IntAct) [PMID 15047060]; VIRMA (BioGRID) [PMID 29507755]; WDR5 (BioGRID) [PMID 33022573]; WWP2 (BioGRID) [PMID 31048545]; XPO1 (BioGRID) [PMID 26673895]; YBX1 (IntAct) [PMID 15047060].
EIF3C interacts with ZC3H18 (BioGRID) [PMID 29298432]; ZNF598 (BioGRID) [PMID 28685749]; ZRANB1 (BioGRID) [PMID 35944360].
EIF3C is in a complex with EIF3A (IntAct/CORUM) [PMID 14519125, 14681455, 14688252, 16920360, 17322308]; EIF3B (IntAct/CORUM) [PMID 14519125, 14681455, 14688252, 16920360, 17322308]; EIF3D (IntAct/CORUM) [PMID 14519125, 14681455, 16920360, 17322308]; EIF3E (IntAct/CORUM) [PMID 14519125, 14681455, 16920360, 17322308]; EIF3F (IntAct/CORUM) [PMID 14519125, 14681455, 16920360, 17322308]; EIF3G (IntAct/CORUM) [PMID 14519125, 14681455, 14688252, 16920360, 17322308]; EIF3H (IntAct/CORUM) [PMID 14519125, 14681455, 16920360, 17322308]; EIF3I (IntAct/CORUM) [PMID 14519125, 14681455, 14688252, 16920360, 17322308]; EIF3J (IntAct/CORUM) [PMID 14519125, 14681455, 16920360, 17322308]; EIF3K (IntAct/CORUM) [PMID 14519125, 14681455, 16920360, 17322308]; EIF3L (IntAct/CORUM) [PMID 14519125, 14681455, 16920360, 17322308]; EIF3M (IntAct/CORUM) [PMID 14681455, 16920360, 17322308].